# Raltitrexed

Organism: Homo sapiens
Source: DSigDB
Evidence: PubChem bioassay activity

Targets (3):
- GRK2 (G protein-coupled receptor kinase 2)
- ITGA4 (integrin subunit alpha 4)
- TDP1 (tyrosyl-DNA phosphodiesterase 1): Potency 0.0042 uM; Potency 0.0047 uM; Potency 0.0084 uM
